ZC3H11A (part 1 of 4)
Homo sapiens, Harmonizome dataset ENCODE Transcription Factor Targets

zinc finger CCCH-type containing 11A.  (NCBI Entrez Gene Database, 9877)

Link: http://www.ncbi.nlm.nih.gov/gene/9877
Set type: transcription factor
Association: target gene-transcription factor associations by binding of transcription factor near transcription start site of gene
Measurement: transcription factor DNA-binding by ChIP-seq

Genes (10202):
A2ML1, AAAS, AADAT, AAGAB, AAK1, AAMDC, AAMP, AANAT, AAR2, AARS1, AARS2, AARSD1, AASDH, AASDHPPT, AATF, ABCA1, ABCA11P, ABCA15P, ABCA17P, ABCA2, ABCA3, ABCA7, ABCB10, ABCB6, ABCB8,
ABCB9, ABCC1, ABCC10, ABCC4, ABCC5, ABCD1, ABCD3, ABCD4, ABCE1, ABCF2, ABCF3, ABHD1, ABHD10, ABHD11, ABHD12, ABHD13, ABHD14A, ABHD14A-ACY1, ABHD14B, ABHD17A, ABHD17B, ABHD18, ABHD2, ABHD5, ABHD8,
ABI1, ABI2, ABITRAM, ABLIM3, ABO, ABR, ABRAXAS1, ABRAXAS2, ABT1, ABTB2, ABTB3, ACAA1, ACAA2, ACACA, ACAD10, ACAD11, ACAD8, ACAD9, ACADM, ACADS, ACADSB, ACADVL, ACAP2, ACAP3, ACAT1,
ACAT2, ACBD3, ACBD4, ACBD5, ACBD6, ACCS, ACCSL, ACD, ACE, ACER3, ACHE, ACIN1, ACKR3, ACLY, ACOD1, ACOT13, ACOT7, ACOT8, ACOT9, ACOX1, ACOX3, ACP1, ACP2, ACP6, ACSF2,
ACSF3, ACSL3, ACSL4, ACSM3, ACSM4, ACSS2, ACTB, ACTG1, ACTL6B, ACTMAP, ACTN1, ACTN3, ACTR1A, ACTR1B, ACTR2, ACTR3, ACTR3B, ACTR3C, ACTR5, ACTR6, ACTR8, ACVR1, ACVR1B, ACVR1C, ACVR2B,
ACVRL1, ACY1, ACYP2, ADA, ADAM10, ADAM15, ADAM17, ADAM19, ADAM32, ADAM5, ADAM9, ADAMTS14, ADAMTS16, ADAMTS3, ADAMTS4, ADAMTS5, ADAMTS6, ADAMTS7, ADAMTS8, ADAMTSL2, ADAMTSL5, ADAP1, ADAR, ADARB1, ADAT1,
ADAT2, ADAT3, ADCK1, ADCK5, ADCY4, ADCY7, ADCY9, ADD1, ADD2, ADGRA2, ADGRB1, ADGRB2, ADGRB3, ADGRD1, ADGRE1, ADGRE2, ADGRE5, ADGRF3, ADGRG3, ADGRG5, ADGRL1, ADGRV1, ADH5, ADI1, ADIPOR2,
ADK, ADNP, ADNP2, ADO, ADORA2A, ADORA2B, ADORA3, ADPGK, ADPRH, ADPRHL1, ADPRM, ADPRS, ADRA1B, ADRA1D, ADRA2A, ADRA2B, ADRM1, ADSL, ADSS1, ADSS2, ADTRP, AEN, AFDN, AFDN-DT, AFF1,
AFF4, AFG1L, AFG2A, AFG2B, AFG3L2, AFMID, AFTPH, AGA, AGAP3, AGBL3, AGBL5, AGFG1, AGFG2, AGGF1, AGK, AGL, AGO1, AGO2, AGO3, AGPAT1, AGPAT2, AGPAT3, AGPAT5, AGPS, AGRN,
AGRP, AGTRAP, AHCTF1, AHCY, AHCYL1, AHCYL2, AHDC1, AHI1, AHI1-DT, AHNAK, AHRR, AHSA1, AHSA2P, AICDA, AIDA, AIF1L, AIFM1, AIFM2, AIFM3, AIG1, AIMP1, AIMP2, AIP, AIPL1, AIRIM,
AJAP1, AJUBA, AK2, AK4, AK8, AKAP1, AKAP10, AKAP17A, AKAP8, AKAP8L, AKAP9, AKIP1, AKIRIN1, AKIRIN2, AKR1A1, AKR1B1, AKR1B15, AKR1E2, AKR7A2, AKT1S1, AKT2, AKTIP, ALAD, ALAS1, ALCAM,
ALDH18A1, ALDH1A2, ALDH1B1, ALDH4A1, ALDH5A1, ALDH6A1, ALDH8A1, ALDH9A1, ALDOA, ALDOC, ALG1, ALG10, ALG10B, ALG12, ALG13, ALG14, ALG2, ALG3, ALG5, ALG6, ALG8, ALG9, ALKBH2, ALKBH3, ALKBH4,
ALKBH5, ALKBH6, ALKBH7, ALKBH8, ALMS1, ALOX12P2, ALOX15B, ALOX5, ALOXE3, ALPL, ALS2, ALYREF, AMACR, AMD1, AMDHD1, AMDHD2, AMER1, AMFR, AMH, AMIGO2, AMN, AMN1, AMOTL1, AMPD2, AMZ1,
AMZ2, AMZ2P1, ANAPC1, ANAPC10, ANAPC11, ANAPC13, ANAPC15, ANAPC16, ANAPC2, ANAPC4, ANAPC5, ANAPC7, ANG, ANGEL1, ANGEL2, ANGPT2, ANK3, ANKHD1, ANKHD1-EIF4EBP3, ANKIB1, ANKLE1, ANKLE2, ANKMY2, ANKRA2, ANKRD10,
ANKRD11, ANKRD12, ANKRD13A, ANKRD13B, ANKRD13C, ANKRD13C-DT, ANKRD13D, ANKRD16, ANKRD17, ANKRD18DP, ANKRD2, ANKRD24, ANKRD27, ANKRD28, ANKRD30BL, ANKRD31, ANKRD33B, ANKRD36, ANKRD36B, ANKRD37, ANKRD39, ANKRD40, ANKRD42, ANKRD44, ANKRD45,
ANKRD46, ANKRD49, ANKRD50, ANKRD52, ANKRD6, ANKS1A, ANKS3, ANKZF1, ANLN, ANO10, ANO6, ANO8, ANP32A, ANP32B, ANP32E, ANPEP, ANTKMT, ANTXR1, ANTXR2, ANXA11, ANXA2, ANXA2P2, ANXA2R, ANXA4, ANXA5,
ANXA7, ANXA9, AOPEP, AOX1, AP1AR, AP1G1, AP1G2, AP1M1, AP1M2, AP1S2, AP2A2, AP2B1, AP2M1, AP2S1, AP3B1, AP3D1, AP3M1, AP3M2, AP3S1, AP3S2, AP4B1, AP4E1, AP4M1, AP4S1, AP5B1,
AP5S1, AP5Z1, APAF1, APBA1, APBA3, APBB1, APBB3, APC, APEH, APEX1, APEX2, APH1A, APH1B, API5, APIP, APLF, APLP1, APLP2, APMAP, APOA1, APOA5, APOB, APOBEC3B, APOBEC3C, APOBR,
APOC1, APOC1P1, APOC2, APOC4, APOC4-APOC2, APOE, APOL4, APOM, APOO, APOOL, APP, APPBP2, APRT, APTX, AQP3, AQR, ARAF, ARAP1, ARCN1, ARF1, ARF3, ARF4, ARF5, ARF6, ARFGAP1,
ARFGAP2, ARFGAP3, ARFGEF1, ARFGEF2, ARFIP1, ARFIP2, ARFRP1, ARG2, ARHGAP1, ARHGAP11B, ARHGAP12, ARHGAP17, ARHGAP18, ARHGAP19, ARHGAP19-SLIT1, ARHGAP21, ARHGAP22, ARHGAP25, ARHGAP26, ARHGAP35, ARHGAP4, ARHGAP40, ARHGAP45, ARHGAP5, ARHGAP5-AS1,
ARHGAP9, ARHGDIA, ARHGEF1, ARHGEF10, ARHGEF11, ARHGEF12, ARHGEF16, ARHGEF17, ARHGEF2, ARHGEF39, ARID1A, ARID1B, ARID2, ARID3A, ARID3B, ARID4B, ARID5A, ARID5B, ARIH1, ARIH2, ARIH2OS, ARK2N, ARL1, ARL10, ARL13B,
ARL14EP, ARL15, ARL16, ARL2, ARL2-SNX15, ARL2BP, ARL3, ARL4A, ARL5B, ARL5C, ARL6IP1, ARL6IP4, ARL6IP5, ARL6IP6, ARL8A, ARL8B, ARMC1, ARMC10, ARMC2, ARMC5, ARMC6, ARMC7, ARMC8, ARMC9, ARMCX5,
ARMCX5-GPRASP2, ARMCX6, ARMH1, ARMH3, ARNT, ARPC1A, ARPC1B, ARPC3, ARPC4, ARPC4-TTLL3, ARPC5, ARPC5L, ARPP19, ARRB1, ARRB2, ARRDC1, ARRDC1-AS1, ARRDC2, ARRDC3, ARRDC4, ARSK, ARTN, ARV1, ARVCF, ASAH1,
ASAP2, ASAP3, ASB1, ASB15, ASB16, ASB16-AS1, ASB18, ASB3, ASB4, ASB6, ASB7, ASB8, ASB9P1, ASCC1, ASCC3, ASCL5, ASF1A, ASF1B, ASGR1, ASH1L, ASH2L, ASIC1, ASIC4, ASIC5, ASMTL-AS1,
ASNS, ASNSD1, ASPH, ASPSCR1, ASTE1, ASXL1, ASXL2, ATAD1, ATAD2, ATAD2B, ATAD3A, ATAD3B, ATAD5, ATE1, ATF1, ATF2, ATF3, ATF4, ATF5, ATF6, ATF6B, ATF7, ATF7IP2, ATG10, ATG101,
ATG12, ATG13, ATG16L1, ATG16L2, ATG2A, ATG2B, ATG3, ATG4A, ATG4B, ATG4C, ATG4D, ATG5, ATG7, ATG9A, ATG9B, ATIC, ATL1, ATL2, ATL3, ATM, ATMIN, ATN1, ATOH8, ATOSA, ATOSB,
ATOX1, ATP10D, ATP11A, ATP11B, ATP13A1, ATP1A1, ATP1B1, ATP1B3, ATP23, ATP2A1, ATP2A2, ATP2A3, ATP2B4, ATP5F1A, ATP5F1B, ATP5F1C, ATP5F1D, ATP5F1E, ATP5IF1, ATP5MC1, ATP5MC2, ATP5MC3, ATP5ME, ATP5MF, ATP5MF-PTCD1,
ATP5MG, ATP5MGL, ATP5MJ, ATP5MK, ATP5PD, ATP5PF, ATP5PO, ATP6V0B, ATP6V0C, ATP6V0CP3, ATP6V0D1, ATP6V0E1, ATP6V0E2, ATP6V1B2, ATP6V1C1, ATP6V1D, ATP6V1E1, ATP6V1F, ATP6V1G1, ATP6V1G2, ATP6V1H, ATP7A, ATP8A1, ATP8A2, ATP8B1,
ATP9A, ATP9B, ATPAF1, ATPAF2, ATPSCKMT, ATR, ATRAID, ATRIP, ATRN, ATXN1, ATXN1L, ATXN2, ATXN2L, ATXN7L2, ATXN7L3, AUH, AUNIP, AUP1, AURKA, AURKAIP1, AURKB, AVL9, AVPI1, AXDND1, AXIN1,
AZI2, AZIN1, AZIN2, B2M, B3GALNT1, B3GALNT2, B3GALT4, B3GALT6, B3GAT2, B3GAT3, B3GNT1, B3GNT3, B3GNT7, B3GNT8, B4GALNT1, B4GALT1, B4GALT2, B4GALT3, B4GALT4, B4GALT5, B4GALT7, B9D1, B9D2, BABAM2, BACC1,
BACH2, BAD, BAG1, BAG2, BAG5, BAGE, BAGE2, BAGE3, BAGE4, BAGE5, BAHCC1, BAHD1, BAIAP2, BAK1, BAMBI, BANF1, BANP, BAP1, BARD1, BASP1, BATF, BATF2, BATF3, BAZ1A, BAZ1B,
BAZ2A, BAZ2B, BBC3, BBIP1, BBLN, BBS1, BBS10, BBS12, BBS2, BBS4, BBS5, BBS9, BCAP29, BCAP31, BCAR3, BCAS2, BCAS3, BCAT1, BCAT2, BCDIN3D, BCKDHA, BCKDK, BCL10, BCL2A1, BCL2L1,
BCL2L11, BCL2L12, BCL2L13, BCL2L2, BCL2L2-PABPN1, BCL6, BCL6B, BCL7B, BCL7C, BCLAF1, BCO2, BCOR, BCR, BCRP2, BCS1L, BDH2, BDP1, BECN1, BEND3, BEND6, BEST1, BEST4, BET1, BET1L, BEX4,
BFAR, BHLHE40, BICD1, BICD2, BICDL1, BICDL2, BICDL3P, BICRA, BIN3, BIRC2, BIRC3, BIRC5, BIRC6, BIVM, BKGD, BLCAP, BLM, BLMH, BLOC1S2, BLOC1S4, BLOC1S5, BLOC1S5-TXNDC5, BLOC1S6, BLTP2, BLTP3A,
BLVRB, BLZF1, BMAL1, BMF, BMP1, BMP2K, BMPR1A, BMS1, BMS1P4, BNIP1, BNIP2, BNIP3, BNIP3L, BOD1, BOD1L1, BOLA1, BOLA3, BOLA3-DT, BOP1, BORCS6, BORCS7, BORCS7-ASMT, BORCS8, BORCS8-MEF2B, BPGM,
BPHL, BPI, BPTF, BRAF, BRAP, BRAT1, BRCA1, BRCA2, BRCC3, BRD10, BRD3, BRD3OS, BRD4, BRD7, BRD8, BRD9, BRF1, BRF2, BRI3BP, BRIP1, BRIX1, BRK1, BRME1, BRMS1, BROX,
BRPF1, BRPF3, BRSK2, BRWD1, BRWD1-AS1, BRWD3, BSCL2, BSDC1, BSG, BSND, BST2, BTAF1, BTBD1, BTBD10, BTBD16, BTBD17, BTBD19, BTBD7, BTBD8, BTBD9, BTF3, BTF3L4, BTG1, BTG2, BTG3,
BTK, BTN2A1, BTN2A2, BTN3A2, BTRC, BUB1, BUB1B, BUD13, BUD23, BUD31, BYSL, BZW1, BZW2, C10orf105, C10orf71, C10orf88, C10orf95, C11orf21, C11orf24, C11ORF48, C11orf58, C11orf65, C11orf68, C11orf71, C11orf86,
C11orf91, C12orf43, C12orf57, C12orf60, C14orf119, C14orf39, C15orf40, C15orf61, C16orf46, C16orf86, C16orf95, C17orf58, C17orf67, C17orf75, C17orf78, C18ORF21, C18orf32, C18orf54, C19orf12, C19orf33, C19orf44, C19orf47, C19orf48P, C19orf53, C19orf73,
C1D, C1GALT1, C1GALT1C1, C1orf116, C1orf122, C1orf159, C1orf174, C1orf198, C1orf216, C1orf220, C1orf35, C1orf50, C1orf52, C1orf53, C1orf54, C1orf74, C1orf94, C1QA, C1QBP, C1QC, C1QL4, C1R, C1RL, C1RL-AS1, C1S,
C20orf144, C20orf203, C20orf96, C21orf58, C21orf91, C22orf39, C22orf46P, C2CD2, C2CD2L, C2CD3, C2CD4A, C2CD4B, C2CD4D, C2CD5, C2orf15, C2orf42, C2orf68, C2orf69, C3orf18, C3orf38, C4orf33, C4orf36, C4orf46, C4orf51, C5AR2,
C5orf15, C5orf22, C5orf24, C5orf34, C6orf120, C6orf52, C6orf89, C7orf25, C8G, C8orf34, C8orf76, C8orf82, C9orf163, C9orf43, C9orf78, C9orf85, CA1, CA11, CA13, CA14, CA2, CA5B, CA5BP1, CA8, CAAP1,
CAB39, CAB39L, CABIN1, CABLES2, CABP2, CABYR, CACFD1, CACNA1S, CACNB3, CACTIN, CACUL1, CACYBP, CAD, CAGE1, CAHM, CALB2, CALCA, CALCB, CALCOCO1, CALCOCO2, CALHM2, CALM1, CALM2, CALM3, CALR,
CALR3, CALU, CAMK1D, CAMK2D, CAMK2G, CAMKK1, CAMKMT, CAMLG, CAMSAP1, CAMSAP2, CAMTA1, CAMTA2, CAND2, CANT1, CANX, CAP1, CAPN1, CAPN10, CAPN15, CAPN2, CAPN5, CAPN7, CAPN8, CAPNS1, CAPRIN1,
CAPRIN2, CAPS2, CAPZA1, CAPZA2, CAPZB, CARD19, CARD6, CARD9, CARHSP1, CARINH, CARM1, CARMIL1, CARMIL2, CARNMT1, CARS1, CARS2, CASC3, CASD1, CASKIN1, CASKIN2, CASP12, CASP2, CASP3, CASP6, CASP8,
CASP9, CASS4, CASTOR1, CAT, CATIP, CATSPERD, CATSPERG, CATSPERZ, CAV1, CAVIN1, CAVIN2, CBFA2T2, CBFA2T3, CBFB, CBL, CBLC, CBLIF, CBLL1, CBLN1, CBR1, CBR3, CBR4, CBS, CBX1, CBX2,
CBX3, CBX3P2, CBX4, CBX5, CBX6, CBX8, CC2D1A, CC2D1B, CC2D2A, CCAR1, CCAR2, CCBE1, CCDC102A, CCDC102B, CCDC106, CCDC107, CCDC110, CCDC112, CCDC116, CCDC117, CCDC12, CCDC124, CCDC126, CCDC127, CCDC134,
CCDC137, CCDC138, CCDC14, CCDC142, CCDC146, CCDC148, CCDC15, CCDC150, CCDC157, CCDC159, CCDC163, CCDC167, CCDC174, CCDC175, CCDC177, CCDC18, CCDC180, CCDC183, CCDC184, CCDC22, CCDC24, CCDC25, CCDC28A, CCDC28B, CCDC32,
CCDC34, CCDC38, CCDC42, CCDC47, CCDC50, CCDC57, CCDC59, CCDC6, CCDC61, CCDC66, CCDC69, CCDC7, CCDC71, CCDC71L, CCDC73, CCDC77, CCDC8, CCDC82, CCDC83, CCDC85A, CCDC85B, CCDC85C, CCDC86, CCDC87, CCDC88A,
CCDC88C, CCDC9, CCDC90B, CCDC92, CCDC93, CCDC97, CCDC9B, CCIN, CCL1, CCM2, CCN1, CCNA2, CCNB1, CCNB1IP1, CCNB2, CCNC, CCND2, CCND3, CCNDBP1, CCNE1, CCNE2, CCNF, CCNG1, CCNG2, CCNH,
CCNJ, CCNK, CCNL1, CCNL2, CCNT1, CCNT2, CCNY, CCP110, CCPG1, CCR1, CCR10, CCR4, CCRL2, CCS, CCSAP, CCSER2, CCT3, CCT4, CCT5, CCT6A, CCT6A2P, CCT6A3P, CCT6B, CCT7, CCT8,
CD160, CD164, CD24, CD247, CD274, CD276, CD2AP, CD2BP2, CD300LG, CD320, CD33, CD40, CD46, CD52, CD55, CD58, CD59, CD6, CD63, CD68, CD7, CD80, CD81, CD82, CD84,
CD8A, CD96, CD99L2, CDADC1, CDAN1, CDC123, CDC14A, CDC14B, CDC20B, CDC23, CDC25A, CDC25B, CDC25C, CDC26, CDC27, CDC34, CDC37, CDC40, CDC42, CDC42BPA, CDC42BPG, CDC42EP2, CDC42EP3, CDC42EP4, CDC42SE1,
CDC42SE2, CDC45, CDC50A, CDC50CP, CDC6, CDC7, CDC73, CDCA2, CDCA3, CDCA4, CDCA5, CDCA7, CDCA8, CDH10, CDH12, CDH23, CDH24, CDHR2, CDIP1, CDIPT, CDK1, CDK11A, CDK11B, CDK12, CDK13,
CDK16, CDK17, CDK19, CDK20, CDK2AP1, CDK2AP2, CDK4, CDK5, CDK5R1, CDK5RAP1, CDK5RAP2, CDK5RAP3, CDK6, CDK7, CDK9, CDKL3, CDKN1B, CDKN1C, CDKN2AIP, CDKN2C, CDKN2D, CDKN3, CDNF, CDPF1, CDR2,
CDR2L, CDS2, CDT1, CDV3, CEACAM1, CEBPB, CEBPD, CEBPE, CEBPG, CEBPZ, CELF1, CELF3, CELSR2, CELSR3, CEMIP, CEMIP2, CEMP1, CENPA, CENPB, CENPC, CENPE, CENPH, CENPK, CENPL, CENPM,
CENPN, CENPO, CENPP, CENPQ, CENPS, CENPS-CORT, CENPT, CENPU, CENPV, CENPW, CEP104, CEP120, CEP131, CEP135, CEP162, CEP164, CEP170, CEP19, CEP192, CEP250, CEP290, CEP295, CEP350, CEP43, CEP44,
CEP55, CEP57, CEP57L1, CEP63, CEP68, CEP70, CEP72, CEP76, CEP83, CEP85, CEP85L, CEP89, CEP95, CEP97, CEPT1, CERCAM, CERS1, CERS2, CERT1, CES2, CES3, CETN3, CETN4P, CFAP100, CFAP184,
CFAP20, CFAP206, CFAP210, CFAP221, CFAP263, CFAP276, CFAP298, CFAP299, CFAP36, CFAP410, CFAP418, CFAP43, CFAP45, CFAP57, CFAP58, CFAP68, CFAP69, CFAP74, CFAP97D1, CFD, CFDP1, CFH, CFL1, CFL1P1, CFLAR,
CGB2, CGGBP1, CGNL1, CHAC1, CHAC2, CHADL, CHAF1A, CHAF1B, CHCHD1, CHCHD10, CHCHD2, CHCHD3, CHCHD4, CHCHD5, CHCHD7, CHCT1, CHD1L, CHD2, CHD3, CHD6, CHD9, CHEK1, CHEK2, CHERP, CHIC2,
CHLSN, CHMP1A, CHMP1B, CHMP3, CHMP4A, CHMP4B, CHMP4C, CHMP5, CHMP6, CHP1, CHPF, CHPF2, CHPT1, CHRAC1, CHRM5, CHRNB1, CHRNB2, CHRNB4, CHST10, CHST11, CHST12, CHST14, CHSY1, CHTF18, CHTF8,
CHTOP, CHURC1, CHURC1-FNTB, CIAO1, CIAO2A, CIAO2B, CIAO3, CIAPIN1, CIB1, CIBAR2, CIDEB, CIDECP1, CILK1, CILP, CIMIP5, CIMIP6, CINP, CIP2A, CIPC, CIRBP, CIRBP-AS1, CIRSR, CISD1, CISD2, CISD3,
CISH, CIT, CITED2, CITED4, CIZ1, CKAP2, CKAP2L, CKAP5, CKB, CKLF, CKLF-CMTM1, CKS1B, CLASP1, CLASP2, CLASRP, CLCC1, CLCF1, CLCN2, CLCN3, CLCN6, CLCN7, CLDN12, CLDN23, CLDN7, CLDND2,
CLEC11A, CLEC16A, CLEC18A, CLEC2D, CLEC4D, CLEC4G, CLGN, CLHC1, CLIC4, CLINT1, CLIP1, CLIP2, CLK1, CLK4, CLN5, CLN8, CLNS1A, CLOCK, CLP1, CLPB, CLPP, CLPTM1L, CLPX, CLSPN, CLTA,
CLTB, CLTC, CLTCL1, CLU, CLUH, CLVS1, CMAS, CMBL, CMC1, CMC2, CMC4, CMIP, CMPK1, CMPK2, CMSS1, CMTM3, CMTM4, CMTM6, CMTR1, CMTR2, CNBP, CNDP2, CNEP1R1, CNIH1, CNIH3,
CNIH4, CNKSR3, CNMD, CNN1, CNN2, CNNM2, CNNM3, CNNM4, CNOT1, CNOT10, CNOT11, CNOT12, CNOT2, CNOT3, CNOT4, CNOT6, CNOT6L, CNOT7, CNOT8, CNOT9, CNP, CNPPD1, CNPY1, CNPY2, CNPY3,
CNPY4, CNR1, CNRIP1, CNST, CNTD1, CNTFR, CNTNAP4, CNTROB, COA1, COA3, COA4, COA5, COA6, COA7, COA8, COASY, COCH, COG1, COG2, COG3, COG4, COG5, COG7, COG8, COIL,
COL12A1, COL13A1, COL14A1, COL16A1, COL1A1, COL1A2, COL23A1, COL26A1, COL27A1, COL6A4P1, COL8A2, COL9A2, COLEC11, COLGALT2, COMMD1, COMMD10, COMMD2, COMMD3, COMMD3-BMI1, COMMD4, COMMD6, COMMD7, COMMD9, COMT, COMTD1,
COP1, COPA, COPB1, COPB2, COPE, COPG2, COPRS, COPS2, COPS4, COPS5, COPS6, COPS7A, COPS7B, COPS8, COPS9, COPZ1, COQ10A, COQ10B, COQ2, COQ3, COQ4, COQ5, COQ6, COQ7, COQ8A,
COQ8B, COQ9, CORIN, CORO1A, CORO1B, CORO1C, CORO2A, CORO7, CORO7-PAM16, COTL1, COX11, COX14, COX15, COX16, COX17, COX18, COX19, COX20, COX5B, COX6A1, COX6A2, COX6B1, COX6B2, COX7A2L, COX7C,
COX8A, COXFA4, COXFA4L2, COXFA4L3, CPAP, CPD, CPE, CPEB1, CPEB2, CPEB3, CPEB4, CPED1, CPLANE2, CPLX2, CPNE1, CPNE2, CPNE3, CPNE4, CPNE7, CPNE8, CPOX, CPPED1, CPQ, CPSF1, CPSF2,
CPSF3, CPSF4, CPSF6, CPSF7, CPT1A, CPT2, CPZ, CR1L, CRABP2, CRACR2A, CRAMP1, CRAT, CRB2, CRBN, CRCP, CREB1, CREB3, CREB3L2, CREB3L3, CREB3L4, CREB5, CREBL2, CREBRF, CREBZF, CREG1,
CRELD1, CRELD2, CREM, CRH, CRIP1, CRK, CRKL, CRLF3, CRLS1, CRNDE, CRPPA, CRTAP, CRTC1, CRTC2, CRY1, CRY2, CRYBB1, CRYBB3, CRYBG1, CRYGS, CRYM, CRYZ, CRYZL1, CS, CSAD,
CSDC2, CSDE1, CSE1L, CSF1, CSF3, CSGALNACT1, CSGALNACT2, CSHL1, CSK, CSKMT, CSMD3, CSNK1A1, CSNK1A1P1, CSNK1D, CSNK1G1, CSNK1G2, CSNK1G3, CSNK2A1, CSPG4, CSPP1, CSRNP1, CSRNP2, CSRP1, CST3, CST6,
CSTB, CSTF1, CSTF2, CSTF2T, CSTF3, CSTPP1, CT45A6, CT55, CT62, CTBP1, CTBP1-DT, CTBP2, CTC1, CTCF, CTCFL, CTDNEP1, CTDP1, CTDSP1, CTDSP2, CTDSPL, CTDSPL2, CTF1, CTH, CTHRC1, CTIF,
CTNNAL1, CTNNB1, CTNNBIP1, CTNND1, CTNS, CTPS1, CTR9, CTSA, CTSB, CTSC, CTSD, CTSF, CTSG, CTSL, CTSZ, CTTN, CTTNBP2NL, CTU1, CTU2, CTXN1, CUEDC2, CUL1, CUL2, CUL3, CUL4A,
CUL5, CUL7, CUL9, CUTA, CUTC, CUX1, CWC15, CWC25, CWC27, CWF19L1, CWF19L2, CXCL1, CXCL12, CXCL2, CXCL3, CXCR1, CXCR4, CXorf38, CXorf58, CXXC1, CXXC5, CYB561, CYB561A3, CYB561D1, CYB5B,
CYB5D1, CYB5D2, CYB5R3, CYB5R4, CYB5R5, CYBA, CYBRD1, CYC1, CYCS, CYFIP2, CYLD, CYP11A1, CYP19A1, CYP1A1, CYP20A1, CYP21A2, CYP26A1, CYP2R1, CYP2W1, CYP39A1, CYP3A5, CYP46A1, CYP4V2, CYP51A1, CYREN,
CYRIB, CYSRT1, CYSTM1, CYTH2, CYTH3, CZIB, D2HGDH, DAAM1, DAB2, DACT1, DACT3, DAG1, DAGLA, DAGLB, DALRD3, DANCR, DAP, DAP3, DAPK2, DAPK3, DARS1, DARS2, DAZAP1, DAZAP2, DAZL,
DBF4, DBF4B, DBIL5P, DBNL, DBP, DBR1, DCAF1, DCAF10, DCAF11, DCAF12, DCAF12L1, DCAF13, DCAF15, DCAF16, DCAF17, DCAF4, DCAF4L2, DCAF5, DCAF6, DCAF7, DCAF8, DCAKD, DCBLD1, DCDC1, DCK,
DCLRE1A, DCLRE1B, DCLRE1C, DCP1A, DCP1B, DCP2, DCPH1, DCPS, DCTD, DCTN1, DCTN3, DCTN4, DCTN5, DCTN6, DCTPP1, DCUN1D1, DCUN1D2, DCUN1D3, DCUN1D4, DCUN1D5, DCXR, DDA1, DDAH1, DDAH2, DDB1,
DDB2, DDHD1, DDHD2, DDI2, DDIAS, DDIT3, DDIT4, DDOST, DDR1, DDR2, DDX1, DDX10, DDX11, DDX11L2, DDX17, DDX18, DDX19A, DDX20, DDX21, DDX23, DDX24, DDX25, DDX27, DDX28, DDX31,
DDX39A, DDX3X, DDX42, DDX46, DDX47, DDX49, DDX5, DDX50, DDX51, DDX52, DDX54, DDX55, DDX56, DDX59, DDX6, DEAF1, DECR1, DECR2, DEDD, DEDD2, DEF6, DEFB132, DEFB133, DEGS1, DEK,
DELE1, DENND1A, DENND1B, DENND1C, DENND2B, DENND3, DENND4A, DENND4B, DENND5B, DENND6A, DENND6B, DEPDC1B, DEPDC4, DEPDC5, DEPP1, DEPTOR, DERA, DERL1, DERL2, DES, DESI2, DET1, DFFA, DFFB, DGAT1,
DGAT2, DGCR2, DGCR6, DGCR6L, DGCR8, DGKH, DGKQ, DGKZ, DGLUCY, DHCR24, DHCR7, DHDDS, DHDH, DHPS, DHRS1, DHRS11, DHRS12, DHRS13, DHRS3, DHRS7, DHRS7B, DHRSX, DHX15, DHX29, DHX30,
DHX33, DHX34, DHX35, DHX36, DHX38, DHX40, DHX57, DHX58, DHX8, DHX9, DIABLO, DIAPH1, DIAPH3, DICER1, DICER1-AS1, DIDO1, DIMT1, DIP2A, DIP2B, DIPK1A, DIPK2A, DIRC3, DIS3, DIS3L, DIS3L2,
DISP2, DISP3, DIXDC1, DKC1, DKFZP434A062, DKK4, DKKL1, DLAT, DLD, DLEU2, DLG1, DLG4, DLG5, DLL4, DLST, DLX1, DLX2, DLX3, DMAC1, DMAC2, DMAC2L, DMAP1, DMRTC2, DMTF1, DMTN,
DMWD, DMXL1, DNA2, DNAAF10, DNAAF11, DNAAF19, DNAAF2, DNAAF3, DNAAF5, DNAAF6, DNAAF8, DNAH14, DNAH7, DNAI4, DNAI7, DNAJA1, DNAJA2, DNAJA3, DNAJB1, DNAJB11, DNAJB12, DNAJB14, DNAJB2, DNAJB4, DNAJB5,
DNAJB6, DNAJB9, DNAJC10, DNAJC11, DNAJC12, DNAJC13, DNAJC14, DNAJC17, DNAJC18, DNAJC19, DNAJC2, DNAJC21, DNAJC22, DNAJC24, DNAJC25, DNAJC25-GNG10, DNAJC27, DNAJC27-AS1, DNAJC28, DNAJC3, DNAJC30, DNAJC4, DNAJC5, DNAJC7, DNAJC9,
DNAJC9-AS1, DNALI1, DNASE1, DNASE2, DND1, DNER, DNLZ, DNM1, DNM1L, DNM2, DNM3, DNMBP, DNMT1, DNMT3A, DNMT3B, DNPEP, DNPH1, DNTTIP1, DNTTIP2, DOC2GP, DOCK11, DOCK4, DOCK5, DOCK6, DOCK7,
DOCK8, DOHH, DOK1, DOK2, DOK3, DOLK, DOLPP1, DONSON, DOP1A, DOP1B, DPAGT1, DPF1, DPF2, DPF3, DPH1, DPH2, DPH3, DPH5, DPH6, DPH7, DPM2, DPM3, DPP3, DPP7, DPP8,
DPP9, DPY19L1, DPY19L3, DPY19L4, DPY30, DPYSL3, DPYSL5, DR1, DRAM1, DRAM2, DRAP1, DRC10, DRC12, DRC2, DRC3, DRC7, DRC8, DRC9, DRD1, DRG1, DRG2, DROSHA, DSC2, DSCC1, DSCR4,
DSCR8, DSCR9, DSE, DSEL, DSG2, DSN1, DSTN, DSTYK, DTD1, DTL, DTNBP1, DTWD1, DTWD2, DTX4, DTYMK, DUS1L, DUS2, DUS3L, DUS4L, DUSP1, DUSP10, DUSP11, DUSP12, DUSP13B, DUSP14,
DUSP16, DUSP18, DUSP19, DUSP2, DUSP22, DUSP23, DUSP28, DUSP29, DUSP3, DUSP4, DUSP5, DUSP6, DUT, DVL1, DVL3, DXO, DYNC1H1, DYNC1I2, DYNC1LI1, DYNC1LI2, DYNC2H1, DYNC2I1, DYNC2I2, DYNC2LI1, DYNLL1,
DYNLRB1, DYNLT1, DYNLT2, DYNLT2B, DYNLT4, DYNLT5, DYRK1A, DYRK2, DYRK3, DYSF, DZANK1, DZIP1L, DZIP3, E2F1, E2F2, E2F3, E2F4, E2F6, E2F7, E2F8, E4F1, EAF1, EAPP, EARS2, EBAG9,
EBNA1BP2, EBP, EBPL, ECD, ECE1, ECE2, ECH1, ECHDC1, ECI1, ECM1, ECPAS, ECSIT, ECT2L, EDARADD, EDC3, EDC4, EDEM1, EDEM3, EDF1, EDN1, EDRF1, EEA1, EED, EEF1A1, EEF1A2,
EEF1AKMT1, EEF1AKMT2, EEF1AKMT3, EEF1B2, EEF1D, EEF1E1, EEF1E1-BLOC1S5, EEF1G, EEF2, EEF2K, EEFSEC, EEIG2, EEPD1, EFCAB11, EFCAB13, EFCAB14, EFCAB7, EFCAB9, EFHB, EFHC1, EFHD1, EFHD2, EFL1, EFNA1, EFNA4,
EFNB1, EFNB2, EFR3A, EFTUD2, EGFL7, EGLN2, EGLN3, EGR1, EGR2, EGR3, EHBP1L1, EHD1, EHD2, EHD3, EHD4, EHMT1, EI24, EID2, EID2B, EIF1, EIF1AD, EIF1B, EIF2A, EIF2AK1, EIF2AK2,
EIF2AK3, EIF2AK4, EIF2B1, EIF2B2, EIF2B3, EIF2B4, EIF2B5, EIF2D, EIF2S1, EIF2S2, EIF2S3, EIF3B, EIF3E, EIF3F, EIF3G, EIF3I, EIF3J, EIF3K, EIF3L, EIF3M, EIF4A1, EIF4A2, EIF4B, EIF4E, EIF4E2,
EIF4EBP1, EIF4EBP2, EIF4EBP3, EIF4ENIF1, EIF4G2, EIF4G3, EIF4H, EIF5, EIF5A, EIF5B, EIF6, EIPR1, ELAC1, ELANE, ELAPOR1, ELAPOR2, ELAVL1, ELAVL3, ELF3, ELF4, ELK1, ELK4, ELL, ELL2, ELMO1,
ELMO2, ELMOD2, ELMOD3, ELN, ELOA, ELOB, ELOC, ELOVL1, ELOVL2, ELOVL4, ELOVL5, ELOVL6, ELOVL7, ELP1, ELP2, ELP4, ELP5, ELP6, EMC1, EMC10, EMC3, EMC4, EMC6, EMC7, EMC9,
EMD, EME1, EME2, EMG1, EML2, EML3, EML4, EML5, EML6, EMP3, EMSY, ENAH, ENC1, ENDOD1, ENDOV, ENGASE, ENHO, ENKD1, ENKUR, ENO1, ENO1-AS1, ENO3, ENOPH1, ENOX2, ENSA,
ENTPD3-AS1, ENTPD7, ENTR1, ENTREP3, EOGT, EOLA1, EOLA2, EP300, EP400, EP400P1, EPAS1, EPB41, EPB41L4A, EPB41L4A-AS1, EPB41L4B, EPB41L5, EPB42, EPC1, EPC2, EPCIP-AS1, EPHA10, EPHA4, EPHB1, EPHB3, EPHB4
